# ruffle organization

Organism: Canis lupus familiaris
Source: Gene Ontology annotations
Aspect: biological process
Evidence codes: IEA electronic annotation

A process that is carried out at the cellular level which results in the assembly, arrangement of constituent parts, or disassembly of a ruffle, a projection at the leading edge of a crawling cell.

Genes annotated directly: involved in, IEA (4):
CARMIL1, LIMA1, CCL21, CSF1R

Further genes annotated to more specific terms (4):
AIF1 AIF1L INPP5K PIP5K1A

Identifier: GO:0031529
Synonyms: ruffle organisation
Parent terms: is a plasma membrane bounded cell projection organization
Child terms with annotated genes: ruffle assembly (4)
